Organism: Homo sapiens
Source: Probes & Drugs

Targets (5):
- AURKA (aurora kinase A): biochemical pActivity 5.08
- AURKB (aurora kinase B): biochemical pActivity 6.89
- KDR (kinase insert domain receptor): biochemical pActivity 8.91
- MET (MET proto-oncogene, receptor tyrosine kinase): biochemical pActivity 4.7
- TEK (TEK receptor tyrosine kinase): biochemical pActivity 4.6

Compound: PD085264
